intracellularly ATP-gated chloride channel activity
Danio rerio, ZFIN single-gene phenotypes, by affected structure or process

Enables passage of a chloride ion through a transmembrane channel that opens when ATP is bound by the channel complex or one of its constituent parts on the intracellular side of the plasma membrane.

Identifier: GO:0005260
Synonyms: CFTR
Parent terms: is a chloride channel activity; is a ligand-gated monoatomic anion channel activity; is a intracellularly ATP-gated ion channel activity; is a polypeptide conformation or assembly isomerase activity
Aspect: molecular function

Genes whose perturbation gives this phenotype (1):
- cse1l (chromosome segregation 1 like): (increased occurrence) cse1l<s866/s866> ZDB-PUB-101018-11
